Organism: Homo sapiens
Source: miEAA, NPInter mature

microRNAs (158):
hsa-miR-101-3p hsa-miR-105-3p hsa-miR-106a-3p hsa-miR-10a-3p hsa-miR-1205 hsa-miR-1228-3p hsa-miR-1229-3p hsa-miR-1245a hsa-miR-1251-5p hsa-miR-1252-5p hsa-miR-1257 hsa-miR-125a-3p hsa-miR-125b-2-3p hsa-miR-1260a hsa-miR-1260b hsa-miR-1264 hsa-miR-127-3p hsa-miR-1275 hsa-miR-1283 hsa-miR-1294 hsa-miR-130a-3p hsa-miR-140-3p hsa-miR-149-3p hsa-miR-150-3p hsa-miR-151a-3p
hsa-miR-155-3p hsa-miR-15a-3p hsa-miR-15b-3p hsa-miR-16-1-3p hsa-miR-181d-5p hsa-miR-187-3p hsa-miR-192-3p hsa-miR-195-3p hsa-miR-19a-3p hsa-miR-19b-1-5p hsa-miR-19b-2-5p hsa-miR-203a-3p hsa-miR-204-5p hsa-miR-205-3p hsa-miR-2052 hsa-miR-211-5p hsa-miR-2113 hsa-miR-2114-3p hsa-miR-219a-1-3p hsa-miR-224-3p hsa-miR-27b-3p hsa-miR-28-3p hsa-miR-297 hsa-miR-299-3p hsa-miR-29a-3p
hsa-miR-29b-1-5p hsa-miR-29b-2-5p hsa-miR-29c-3p hsa-miR-302c-3p hsa-miR-3065-3p hsa-miR-31-3p hsa-miR-3120-3p hsa-miR-3121-3p hsa-miR-3123 hsa-miR-3133 hsa-miR-3139 hsa-miR-3142 hsa-miR-3149 hsa-miR-3154 hsa-miR-3168 hsa-miR-3173-3p hsa-miR-3179 hsa-miR-3190-5p hsa-miR-3200-3p hsa-miR-323a-3p hsa-miR-335-3p hsa-miR-338-3p hsa-miR-345-5p hsa-miR-34b-3p hsa-miR-362-3p
hsa-miR-369-3p hsa-miR-374b-3p hsa-miR-378a-3p hsa-miR-378b hsa-miR-378c hsa-miR-409-3p hsa-miR-421 hsa-miR-422a hsa-miR-424-3p hsa-miR-4254 hsa-miR-4261 hsa-miR-4263 hsa-miR-4264 hsa-miR-4277 hsa-miR-4282 hsa-miR-4287 hsa-miR-4289 hsa-miR-4295 hsa-miR-4300 hsa-miR-4311 hsa-miR-4318 hsa-miR-432-3p hsa-miR-4323 hsa-miR-433-3p hsa-miR-449c-3p
hsa-miR-450b-3p hsa-miR-451a hsa-miR-454-3p hsa-miR-455-3p hsa-miR-466 hsa-miR-485-3p hsa-miR-489-3p hsa-miR-495-3p hsa-miR-497-3p hsa-miR-500b-5p hsa-miR-503-5p hsa-miR-504-5p hsa-miR-508-3p hsa-miR-512-3p hsa-miR-513a-3p hsa-miR-518a-3p hsa-miR-519e-3p hsa-miR-520f-3p hsa-miR-527 hsa-miR-532-3p hsa-miR-541-3p hsa-miR-548d-3p hsa-miR-548k hsa-miR-548q hsa-miR-552-3p
hsa-miR-554 hsa-miR-5688 hsa-miR-569 hsa-miR-570-3p hsa-miR-573 hsa-miR-579-3p hsa-miR-589-3p hsa-miR-591 hsa-miR-592 hsa-miR-599 hsa-miR-600 hsa-miR-619-3p hsa-miR-622 hsa-miR-623 hsa-miR-625-3p hsa-miR-630 hsa-miR-633 hsa-miR-635 hsa-miR-646 hsa-miR-647 hsa-miR-660-5p hsa-miR-664a-3p hsa-miR-675-3p hsa-miR-7-1-3p hsa-miR-7-2-3p
hsa-miR-708-3p hsa-miR-758-3p hsa-miR-767-3p hsa-miR-873-5p hsa-miR-885-3p hsa-miR-920 hsa-miR-922 hsa-miR-935

microRNA set: SPARC
